Disease: Charcot-Marie-Tooth disease type 4K
Species: Homo sapiens
Database: Alliance of Genome Resources disease annotations
Description: A Charcot-Marie-Tooth disease type 4 that has material basis in homozygous or compound heterozygous mutation in the SURF1 gene on chromosome 9q34.
Identifier: DOID:0110187
Synonyms: autosomal recessive Charcot-Marie-Tooth disease type 4K; CHARCOT-MARIE-TOOTH DISEASE, DEMYELINATING, AUTOSOMAL RECESSIVE, TYPE 4K; Charcot-Marie-Tooth disease, demyelinating, type 4K; CHARCOT-MARIE-TOOTH NEUROPATHY, DEMYELINATING, AUTOSOMAL RECESSIVE, TYPE 4K; CMT4K; SURF1-related Charcot-Marie-Tooth disease type 4
Parent terms: is a Charcot-Marie-Tooth disease type 4; is a autosomal recessive disease
Evidence codes: IAGP association of genotype and phenotype

Associated genes (1):
- SURF1 (SURF1 cytochrome c oxidase assembly factor): implicated, IAGP
